Chromatin regulator
Homo sapiens, Human Protein Atlas

Genes (307):
BEND3, EZH1, BAG6, DTX3L, KDM4E, FOXA2, SMARCC1, RBBP5, CHD9, AEBP2, DCAF1, ASH1L, SATB2, DPY30, CBX2, PHF19, BAP1, CHD6, PHF2, BRPF3, HDAC9, KDM4A, KDM2A, MBTD1, HDAC3,
SMARCA1, LOXL2, KANSL1, HLTF, ZMYND8, SPIN1, BMI1, NSD3, SMARCD1, PKN1, KANSL3, NAA60, NPM2, RAG2, SIRT7, KDM7A, BABAM1, RNF20, HNRNPU, PHF20, KDM3A, ZMYND11, MMS22L, ING2, JMJD6,
DOT1L, SETD1B, HDAC7, TONSL, USP21, SMARCA5, RCBTB1, HIRIP3, COPRS, MRGBP, ENY2, SETDB2, NCOR1, USP22, NSD1, DEK, PRKAA2, HMGN3, BRD3, PRKAA1, SMARCD2, WDR5, TOX, BPTF, KAT5,
BCORL1, CHAF1A, CTCF, KDM5A, ARID4A, PRMT5, ASF1B, SIRT6, NSD2, KDM6B, RNF8, WAC, TRIM28, DNAJC2, NR3C1, ZNHIT1, RNF168, BAHD1, SS18L1, SMYD2, TBL1XR1, FAM47E, SETDB1, RAG1, BRCC3,
KDM5D, HDAC4, KMT2D, HDAC2, CHD3, KAT7, KDM4D, HDAC6, SETMAR, KAT8, UHRF1, PADI4, ZNF518B, EP400, KMT2E, SMARCD3, KMT2C, TSPYL2, PHF1, KDM2B, CHAF1B, CECR2, METTL23, BRD1, HDAC11,
EYA1, HDAC8, EZH2, CHD4, PHF21A, ING4, SATB1, APBB1, EYA3, KAT6A, ING5, DMAP1, CTCFL, TDG, SETD7, PRDM9, VPS72, ALKBH4, EYA2, PRMT7, ARID4B, ASXL1, ASF1A, PBRM1, KMT5B,
RSF1, BRD8, UBE2A, DAPK3, PRKCB, IKZF1, SETD2, BRD9, L3MBTL4, RUVBL2, ABRAXAS1, TDRD3, HMG20B, BANP, DPF2, JAK2, UBN1, PRDM7, TET1, KDM4B, KMT5C, ACTL6A, SMCHD1, SMARCB1, SRCAP,
ING3, UIMC1, KMT2A, HEMK2, YEATS4, GFI1B, KDM5B, SUV39H2, EHMT1, KANSL2, HMG20A, UTP3, FOXA3, CBX4, RING1, BRD4, SUZ12, RBL1, ZNF518A, SMARCAD1, DPPA3, RCOR1, EPC2, CBX8, CABIN1,
OGT, HIRA, ASH2L, TET2, ANP32E, PHF8, KDM6A, DNMT1, RIOX1, CHD2, STPG4, ATRX, ACTL6B, SFMBT1, CBX3, RSBN1, EMSY, MACROH2A1, PRDM5, DPF3, ATXN7L3, ARID1B, SMARCE1, PHF13, MORF4L2,
LRWD1, PRMT6, KDM3B, TRRAP, JMJD1C, KDM1A, CBX6, MSL3, SETD1A, KDM8, SUV39H1, HDAC1, HDAC5, KDM4C, SMARCC2, RCCD1, SUDS3, RB1, MORF4L1, BRPF1, DAXX, FOXA1, CHD7, RBBP4, UTY,
HMGN5, USP49, KMT2B, BABAM2, BAZ2A, BCOR, ZNF304, RBBP7, EPC1, RNF40, MSL2, EHMT2, MACROH2A2, PRDM6, TLK2, DNMT3A, MSL1, CARM1, L3MBTL1, EED, CBX7, JARID2, MTF2, CHD1, BACC1,
HCFC1, KDM1B, MCRS1, MEAF6, KDM5C, L3MBTL3, BRDT, USP3, BRD2, SETD5, CHD5, RBL2, KAT6B, METTL4, MYSM1, USP16, EYA4, SGF29, TLK1, SMARCA4, TET3, RUVBL1, HASPIN, L3MBTL2, SMYD3,
RRP8, CHD8, MEN1, BUD23, ARID2, ARID1A, KMT5A
